MFE280 ENDOMETRIUM TenPx32
Homo sapiens, Enrichr library CCLE Proteomics 2020

Set type: proteins with high abundance in a cell line or tissue by mass spectrometry
Resource: https://portals.broadinstitute.org/ccle

Genes (952):
EYA4, POLD2, EYA1, MAGOHB, TMCC1, UBXN11, NAB1, SEMA4C, UBXN8, CKMT2, CDC7, ABHD15, WRAP53, VASN, NRIP1, PHAX, NDRG3, GAS1, MED7, MLF1, ZNF268, LMTK2, TENM1, ZNF142, APIP,
KDM1A, COL22A1, SRCIN1, CDC42EP4, YY1AP1, CBX1, APLP2, FIZ1, AFDN, SMIM20, PRPF4, GRN, PCNX3, SMIM13, GRPEL2, SMIM19, ATP2C2, NSRP1, RBM10, NHERF2, TAF6, GTPBP3, NOL4L, VGLL4, SS18L1,
L1CAM, DBT, PCGF2, PIWIL1, HOXB9, GJA1, SURF2, FAM167A, ZNF7, PHOSPHO1, LTF, LIN37, SF3A3, PIP5K1A, SCAF8, PTBP1, ZBED8, C1orf35, TRAF4, EWSR1, LMLN, TMEM132A, WAPL, IL27RA, SBSN,
ADAM19, HNRNPUL1, KLHDC2, NT5DC2, TUSC1, NME6, MRE11, NBR1, NAA38, PYGO2, SSX2IP, MED11, MED23, ZMYM5, WDR83, CELSR2, ERBB3, CCAR2, POLB, ZBTB9, SLPI, ZNF341, KIRREL1, PRMT6, NPTX2,
FREM1, ZBTB44, LMNA, DBR1, NID1, ZNF148, FER1L6, NUDT16L1, IL13RA1, NABP2, hCG 1988162, PDK2, CP, MARVELD3, CHTF8, TMED1, ACADL, ESRP1, KDR, EPHB2, DDX1, MRGBP, RETREG1, BANP, NASP,
RBM4, UBTD2, EMC10, NFKBIL1, PCDHGB2, IL4I1, BDP1, PALLD, H3-3A, ZNF496, MCOLN3, PRKX, C19orf44, CA5B, SIRT1, VPREB3, POT1, CDSN, RPRD1B, HASPIN, RAB9B, ORMDL3, DCBLD1, SLC2A2, LRIG2,
GTF3C6, SLC16A1, ERMP1, DMTF1, ZFP3, PPP1R26, SGSM2, SLC25A35, ACOT8, YLPM1, BMPR2, CDC5L, MDK, BRD8, SLC26A11, HINT3, MANSC1, C19orf47, ELMOD2, IFNGR1, MLC1, AFAP1L2, ELK1, HNRNPC, AMPD1,
WDFY2, ESCO2, TAF7, TMF1, DLX6, ZC3H10, ZFTA, TSPAN6, NSL1, DDX39B, IGSF8, SPRYD4, CPSF2, PLXNB1, IL10RB, PCK1, LAMA1, SETD2, MGST2, PLA2G12A, TYRO3, JUND, NFIA, LYRM2, ZNF768,
ZXDC, VDAC2, EXTL3, WDR53, ESS2, HNRNPH1, NKTR, NFYB, CENPT, TMT1B, ZNF770, PDGFRL, C1RL, DNAJC30, OVOL2, PHF10, TOX4, ZNF184, SGO1, SRSF12, ZSCAN5A, POLR2G, ADCY5, MLLT6, DUSP9,
PMF1-BGLAP, ST6GAL1, JARID2, ZC3H14, TAF4, DAG1, ADNP, ARNT2, THRAP3, LAMA5, MMP10, PRRX2, GSE1, MISP, PDGFC, COL2A1, FYTTD1, NOVA1, PPP1R1A, PLIN4, RBM11, SPON1, GPS2, BAP18, MKS1,
GATC, B9D2, KHDC4, SEZ6L2, INIP, IFI27L2, MAML1, NR2C1, TPX2, TRIM28, N4BP3, APP, MIS12, SLC22A23, NACAD, ZNF408, CPE, CAAP1, PLEKHG4, LPIN3, CECR2, ZNF275, HPF1, ING4, TOR1AIP2,
BCKDHB, DMAC2, PCDHB8, NOTCH2, WNK3, FZD7, AGGF1, HDAC1, SIGIRR, CCN3, MYNN, HOXD9, TBP, POU2F1, SNAPC5, WAC, ZFAT, JAG2, TEX15, DLX3, RCC1, PPP4R4, CMTR2, NCBP3, PCYT1A,
COL1A1, CDK12, CNNM1, IFI30, MED6, FLOT1, PDP2, LYSMD3, RGMB, MFSD8, ETV5, FGFR3, CCNC, SCUBE3, ATF5, PHF14, QRSL1, ZNF146, NUDT14, SRRT, BGN, CPM, YIF1A, ALDH5A1, MBD4,
SALL2, ILF3, TMEM59, BAG4, CHAMP1, GPATCH1, C6orf89, SLC26A6, SFMBT1, ZHX2, NLGN2, NVL, PPP4R2, GXYLT1, RAD50, NR2C2, COL12A1, TACO1, KAT7, ZNF346, IFNAR2, SPAG16, ZNF670, CHTOP, KRTCAP3,
TTC4, CIZ1, CCDC97, ZCCHC8, TFDP1, TF, ZNF260, PLXNB2, ADAM17, PHF12, MANEAL, DNMT3A, U2SURP, CASP8AP2, RPP25L, USP34, MPP7, BHLHE41, FBXL20, KAT6B, SFR1, DCAF10, RAD17, KDM3B, RBP7,
EP400P1, MED29, ZNF316, HIPK1, ZNF644, MED21, ARHGAP39, ZKSCAN8, SMARCE1, FAM120B, CKMT1A, CCNQ, REV3L, MED30, RTN4R, SLC25A24, CACNA2D2, RFXANK, PAOX, TNFRSF10D, FIGNL1, APOH, GC, GRB7, TDRP,
POMK, IP6K2, MMGT1, KLHL14, HAPLN3, RFC4, RHOQ, PEX14, MGARP, CLASRP, PPIL4, KCTD15, SMPDL3B, MED27, EPHB3, NPAT, SAP30BP, ZGPAT, SPPL2B, CCNK, CNTN1, ULBP3, DPYSL5, APBA2, TCAIM,
SLC12A5, HDAC2, CHRDL2, FBH1, PTGDS, KCNB1, RBM17, UNG, SRSF9, CREBZF, WRNIP1, HLTF, SSR4, CACHD1, ADH6, DTNB, FYN, ZNF335, SORL1, TXNDC15, MIEF2, MSL1, ADGRL2, CCDC88C, TCEAL3,
SUOX, ISY1, FAM50A, RNF157, ZNF467, LZTS2, AAR2, AFP, JTB, CLCN4, ERAL1, DNAJB11, RPUSD1, STX6, RXYLT1, MYORG, MED19, ZKSCAN4, ZNF597, MAU2, ZBTB2, TRNAU1AP, MCCC1, ONECUT2, NELL2,
NONO, NSMCE3, MLLT3, PITPNM3, ZNF121, GMEB2, RAB39A, CENPS, SCAMP1, SAMHD1, ST14, NINL, FBXO5, MYBL2, TFAP2A, GTF2B, SET, MSI1, MAP9, TSLIG2, RAD21, ZNF484, XIRP2, CRLF1, WFDC2,
ACTR5, RPRD1A, KIDINS220, WDR33, NFS1, GPANK1, CST6, PDE8B, PCDHB10, MPLKIP, SRSF6, GMEB1, B9D1, NECTIN2, DHX35, CUX1, TMED9, ZNF687, PPP1R10, PPP4C, BARD1, FUBP1, PIK3R3, SLC4A1AP, FYB1,
ZNF581, PDZD11, COL4A6, CXXC5, ZNF326, SLX4, DHRS13, NEO1, NOTCH3, ITGB5, GATB, SCAND1, EID2, ZNF658, POLE2, CSTF2, SF3B5, PDIA5, TCEAL5, MED22, WDR5, AMER2, LMO3, CCNE1, NLGN4X,
ATF7IP, APLP1, OFD1, PDE2A, BEND3, DDR1, ZNF395, ADGRG2, STX8, SEC62, KIFC1, LSM2, DPF1, PLEKHA5, SPINT1, COL23A1, HNRNPA3, PCSK1N, PNN, OGFR, PRR14L, WT1, DSC2, HMG20A, SLC34A2,
FOXP4, MYRF, NPTN, ZCCHC17, FLVCR1, ZFP90, CLK3, UIMC1, POLG2, PPP4R3A, XRCC3, RESF1, ODF2, SLC19A1, TP73, CLMN, PDIA6, FILIP1, DCHS1, BMPR1A, PARS2, PPDPF, USP1, TMEM131L, TOMM40,
LRRC41, RBM15, EPOP, SUMF1, ZNF865, MISO1, COL6A5, SOX13, TMEM9, PLD3, NT5DC1, ZMYM4, RDH14, ESM1, ZNF704, SUPT5H, FAM171A2, MFAP3, SLC25A29, ULBP2, LEO1, TBL1XR1, LAMC1, SCAI, EMILIN3,
ZNF574, HEXIM1, AUTS2, ALDH6A1, IRF2BP1, PBX1, MICB, PRSS8, RNF167, TMEM200A, RAD51, FER, FOXP2, HNRNPA0, ERBB2, POU3F3, RAI1, ZNF507, BCLAF1, OCIAD1, S100A14, TIMM50, LYPD1, CLIC5, CDC40,
NFYC, FOXG1, SGF29, SMOC1, PAFAH2, CEP89, MBD3, OTUD5, E2F6, OIP5, SLC25A16, BLTP2, SMARCC2, SS18L2, TLE1, TSPAN1, B4GALNT3, PAX7, GATD3, CCDC8, EFNB3, LMAN2, SBSPON, KHDRBS1, SUPT4H1,
GRIP1, RAB39B, S100A2, PPWD1, STARD3, NXT1, PLA2G15, BRCA1, LMBRD2, HNRNPK, PRXL2A, PAF1, ZNF436, PPP1R1B, GPM6A, PCDHGB1, APOE, CITED2, CLSPN, HMGXB4, SLIT2, DHX40, RBBP7, RBFA, ITM2C,
PHC3, BPHL, HRAS, DPY30, ESYT1, YY1, CPSF4, SF3A1, HOMEZ, HPS1, SLC35A3, POLD3, MTRFR, CERS1, HSD11B2, MED9, BAG5, SSR1, LAMB2, ZNF239, ARMCX2, FAF2, ANKLE2, NBN, YTHDC1,
PCDHB14, SDR39U1, WTAP, MYH6, NCOR1, MEAF6, MYH1, RBM42, SRSF4, ZNF639, SPINT2, GABPA, MARVELD2, ATRIP, TENM4, BCAM, AKIP1, ZMYM3, LSR, C1orf52, U2AF2, NCOA5, HNRNPUL2, FUS, ARL8A,
SAFB, CDON, TMOD1, CHST10, ZKSCAN1, PISD, JCHAIN, PLXNA3, GSTZ1, MCCC2, STIM2, FAM3A, GARRE1, BCAS2, HNRNPH2, CHDH, EXTL2, BCL2L2, SEMA5B, RBL1, CCDC51, FAM50B, DMKN, GPKOW, CANX,
GATAD2B, SEMA3E, LAPTM4B, HYOU1, BACC1, ITGA9, GTF3C4, RMI1, ZSCAN21, BRMS1L, SNCB, ZNF358, OCLN, NSDHL, MFHAS1, AMBP, NFIB, UBXN7, NSUN4, WIPF3, RBM8A, SMARCB1, PBX3, PNISR, ZBTB5,
PRSS1, CELSR3, ZBTB43, SARS2, PATJ, TRIM29, IRF2BP2, BCL7A, JADE1, SUPT6H, SLIT1, HSP90AA4P, TMEM248, C1orf226, CGN, THAP1, CSTF1, FAM76A, LNX2, CENPV, MED4, ADGRL3, IL1R1, ZNF561, NRDE2,
MEGF8, ATXN7, DGCR2, HES1, ROR2, DSN1, SNCG, TADA2B, MBTD1, RAE1, TSPYL1, DDA1, SCARA3, SLC44A4, SDF2, HPN, BCL9, LAMP3, JMJD8, EFEMP2, RBM48, CLGN, RAD54L, FGB, FLOT2,
CIC, HEMK1, SENP2, DISP1, SLC48A1, SUGP1, SP4, WNT11, ZNF503, CLDN4, SLC39A14, CFAP100, ULBP1, CCN2, MSL2, NUP153, SFRP1, RECQL5, CLSTN2, CALR, ZNF629, RNF40, SUSD5, MAD2L2, TCEAL8,
ATRAID, CPSF3, MFAP1, FAM219B, MIER1, ELOVL4, SMARCD2, PTK7, CRACDL, SELENOT, XPR1, HSPA5, DDX4, DMAC2L, RAB6B, HSPBAP1, GOLGA5, SPOCK2, PAX8, COL5A3, RPA3, SIX4, MARCHF6, PPP2R3C, KLHL22,
AKAP8L, EPCAM, SERPINF1, SELENOI, MSLN, ZNF568, NOTCH1, GINM1, STYX, KIAA1671, MED1, MAGED4, FOXC1, CCDC154, ZSCAN25, U2AF1, ANKRD13C, NOVA2, NCBP2, PTBP2, CNPY2, ALPL, TMEM11, ABRAXAS1, SORT1,
FAM174A, DGKB, CCDC14, ITGA8, CFAP58, HNRNPA2B1, CRB2, TCEAL4, PCDHB2, ERICH5, ZNF667, ATP7A, RCOR3, RFC2, FAM169A, POGZ, ARID4B, ARX, PCYT1B, ANKEF1, SEMA6D, KIF24, EPHB4, CLU, SIVA1,
TSPAN10, ZNF579
